epoxide hydrolase activity
Canis lupus familiaris, Gene Ontology annotations

Catalysis of the reaction: an epoxide + H2O = an ethanediol.

Identifier: GO:0004301
Parent terms: is a ether hydrolase activity
Child terms with annotated genes: cis-stilbene-oxide hydrolase activity (1)
Aspect: molecular function
Evidence codes: IEA electronic annotation

Genes annotated directly: enables, IEA (5):
LTA4H, EPHX3, EPHX1, EPHX4, EPHX2
